Gene set: Xq25 microduplication syndrome ORPHA:521258
Species: Homo sapiens
Database: Enrichr library Orphanet Augmented 2021
Set type: genes associated with a disease
Resource: http://www.orphadata.org/

Genes (101):
- G2E3 (G2/M-phase specific E3 ubiquitin protein ligase)
- ZNF518A (zinc finger protein 518A)
- RBM27 (RNA binding motif protein 27)
- ESCO1 (establishment of sister chromatid cohesion N-acetyltransferase 1)
- IREB2 (iron responsive element binding protein 2)
- PRPF40A (pre-mRNA processing factor 40A)
- PKN2 (protein kinase N2)
- AQR (aquarius intron-binding spliceosomal factor)
- MGA (MAX dimerization protein MGA)
- ATRX (ATRX chromatin remodeler)
- ATAD2B (ATPase family AAA domain containing 2B)
- FAM76B (family with sequence similarity 76 member B)
- WAPL (WAPL cohesin release factor)
- SMC3 (structural maintenance of chromosomes 3)
- ZNF451 (zinc finger protein 451)
- ZNF148 (zinc finger protein 148)
- PAPOLG (poly(A) polymerase gamma)
- ZGRF1 (zinc finger GRF-type containing 1)
- ZNF644 (zinc finger protein 644)
- NIPBL (NIPBL cohesin loading factor)
- ARID2 (AT-rich interaction domain 2)
- CEP295 (centrosomal protein 295)
- ZNF107 (zinc finger protein 107)
- ZNF678 (zinc finger protein 678)
- SPAST (spastin)
- ROCK1 (Rho associated coiled-coil containing protein kinase 1)
- SHPRH (SNF2 histone linker PHD RING helicase)
- DICER1 (dicer 1, ribonuclease III)
- CEP57 (centrosomal protein 57)
- BRWD3 (bromodomain and WD repeat domain containing 3)
- ZNF292 (zinc finger protein 292)
- TBL1XR1 (TBL1X/Y related 1)
- MIER1 (MIER1 transcriptional regulator)
- ZBTB11 (zinc finger and BTB domain containing 11)
- CEP350 (centrosomal protein 350)
- SP4 (Sp4 transcription factor)
- ATAD5 (ATPase family AAA domain containing 5)
- CASP8AP2 (caspase 8 associated protein 2)
- BDP1 (BDP1 general transcription factor IIIB subunit)
- SMCHD1 (structural maintenance of chromosomes flexible hinge domain containing 1)
- SENP1 (SUMO specific peptidase 1)
- LCORL (ligand dependent nuclear receptor corepressor like)
- SCAF11 (SR-related CTD associated factor 11)
- FMR1 (fragile X messenger ribonucleoprotein 1)
- LTN1 (listerin E3 ubiquitin protein ligase 1)
- MRE11 (MRE11 double strand break repair nuclease)
- PUS7L (pseudouridine synthase 7 like)
- PBRM1 (polybromo 1)
- USP37 (ubiquitin specific peptidase 37)
- USP1 (ubiquitin specific peptidase 1)
- RLIM (ring finger protein, LIM domain interacting)
- ACAP2 (ArfGAP with coiled-coil, ankyrin repeat and PH domains 2)
- FANCM (FA complementation group M)
- PHIP (PHIP subunit of CUL4-Ring ligase complex)
- CTDSPL2 (CTD small phosphatase like 2)
- SF3B1 (splicing factor 3b subunit 1)
- CDC5L (cell division cycle 5 like)
- TRPM7 (transient receptor potential cation channel subfamily M member 7)
- OSBPL8 (oxysterol binding protein like 8)
- PHF6 (PHD finger protein 6)
- ICE2 (interactor of little elongation complex ELL subunit 2)
- NUFIP2 (nuclear FMR1 interacting protein 2)
- PPP1R12A (protein phosphatase 1 regulatory subunit 12A)
- SENP6 (SUMO specific peptidase 6)
- RAPGEF6 (Rap guanine nucleotide exchange factor 6)
- MIS18BP1 (MIS18 binding protein 1)
- MED13 (mediator complex subunit 13)
- ZFX (zinc finger protein X-linked)
- LIN54 (lin-54 DREAM MuvB core complex component)
- ALG10B (ALG10 alpha-1,2-glucosyltransferase B)
- PHF3 (PHD finger protein 3)
- STAG2 (STAG2 cohesin complex component)
- BCLAF1 (BCL2 associated transcription factor 1)
- GABPA (GA binding protein transcription factor subunit alpha)
- RIF1 (replication timing regulatory factor 1)
- MPHOSPH9 (M-phase phosphoprotein 9)
- MMS22L (MMS22 like, DNA repair protein)
- ZBTB33 (zinc finger and BTB domain containing 33)
- PDS5A (PDS5 cohesin associated factor A)
- RSBN1L (round spermatid basic protein 1 like)
- SOCS4 (suppressor of cytokine signaling 4)
- THOC2 (THO complex subunit 2)
- CEP44 (centrosomal protein 44)
- KRR1 (KRR1 small subunit processome component)
- U2SURP (U2 snRNP associated SURP domain containing)
- CREB1 (cAMP responsive element binding protein 1)
- RO60 (Ro60, Y RNA binding protein)
- DCP2 (decapping mRNA 2)
- SUZ12 (SUZ12 polycomb repressive complex 2 subunit)
- TPR (translocated promoter region, nuclear basket protein)
- CEP135 (centrosomal protein 135)
- SP3 (Sp3 transcription factor)
- RICTOR (RPTOR independent companion of MTOR complex 2)
- CHD1 (chromodomain helicase DNA binding protein 1)
- N4BP2 (NEDD4 binding protein 2)
- SMC5 (structural maintenance of chromosomes 5)
- HAUS6 (HAUS augmin like complex subunit 6)
- SMARCA5 (SNF2 related chromatin remodeling ATPase 5)
- TASOR (transcription activation suppressor)
- NPAT (nuclear protein, coactivator of histone transcription)
- TRIM33 (tripartite motif containing 33)
